ZFP62 human tf ARCHS4 coexpression
Homo sapiens, Enrichr library ARCHS4 TFs Coexp

Set type: genes whose expression correlates most with the named gene across public RNA-seq samples
Resource: http://amp.pharm.mssm.edu/archs4

Genes (299):
RP5-1063M23.3, ITPRID1, PNPLA5, KPNA6, ZNF93, RP11-586K12.13, VDAC2, AZI2, ZNF222, IFT81, PIANP, RPL23P11, ADAT1, TUBA1A, ALMS1, DDX20, NBPF10, GSDMB, LTV1, RP3-419C19.3, MRPL42, SNX18P9, SAAL1, VN1R85P, ELMO2P1,
TDG, DET1, LAMTOR3, ZNF195, ERC1, BRD9P2, LRFN3, RP11-574K11.27, SCN8A, INTS10, DUSP12, ZNF426, ZFP37, RP11-767L7.1, SF3B3, EFR3B, KDM4A, RP11-530N7.2, LARGE1, USP15, FDFT1, WDR47, RPL32P26, FHIP1B, WDR3,
TUBGCP3, IFT70B, USP9YP21, ASAH2B, CPSF3, KANSL2, AQR, ZNF839P1, NOTO, AKT3, SPPL3, CEP15, NBPF20, TMEM167A, ADNP, RP11-113D6.10, OR6M1, TIMM9P2, LIMCH1, SLC7A8, EPHA3, PSEN1, RP11-294O2.1, RP11-74C1.2, ZNF354C,
TSN, STX2, SNX19P2, THRAP3, RAB5B, NBPF1, NSD1, MGA, ASB8, RPS26P35, RPS12P28, RPL23AP94, TADA1, PXMP4, TRIM43, CXADRP3, TRIM45, NFIB, STAG1, KRT8P3, SPMAP2L, AVIL, C2orf66, INSL6, KCNQ3,
GAPDHP20, STMN1, IP6K2, API5P2, ELP5, SQLE, AC004980.9, NEK3, SLC25A51, SCMH1, AGAP7P, METTL15P1, PTPRZ1, ESCO2, DDX5, TM9SF1, SETBP1, SFXN4, BRD3, MTREX, PAFAH1B2, PMS2CL, SAXO4, ZNF714, PTCHD1,
RO60, OGFOD1, ARID4A, CATSPER2P1, SLC44A5, SULT1C5P, ZNF782, BICD1, NLGN1, RP11-347J14.4, KDM3A, UPP2, TP53INP2, ATRX, SMARCE1, AIRE, TNFSF11, TAS2R31, JAK1, ZC3H7A, UBE2F-SCLY, PPP1R21, SRSF6, CEP126, RP11-114F3.5,
UTP14C, LYSMD1, PDS5B, SFTA3, CEP170, CSNK2A1, GATC, ZNF532, TBC1D19, RP11-453E17.3, MARCKS, ZNF681, RP11-91P24.1, LRP6, MORF4L1P5, SPRED2, CBX1P3, C17orf58, PCDHGA4, GALNTL5, AP3M1, PATZ1, ACVR2A, ACER1, USP11,
FAM110B, SRGAP1, MAP1B, DPYSL2, ACAT2, SEMA4F, RDH10, PARP2, CLLU1, R3HDM1, ZNF71, API5P1, AL049758.2, SPIN3, NBPF11, ZNF682, RP11-777B9.4, PORCN, NAP1L5, FDPSP7, AP000357.4, ZNF491, CORO2B, RPS3AP50, TIPE2,
CLCN6, TMA16P1, SENP5, RPL30P2, RP11-50D9.4, RP11-83M16.4, UBR1, CASP2, JTBP1, CADPS2, SLAMF6, KLHL24, CPT1C, CTD-2298J14.1, NOP2, PSMG3, MSL1, RASAL2, RABGAP1, C1QTNF9, STX8P1, MPDZ, RP11-550I24.3, GRAMD4P2, PCID2,
PGAM1P10, COPS6, GUF1, PLCL2, CSGALNACT2, ZBED4, BCHE, TBC1D3P5, SHPRH, SMAD4, BMS1P1, STX12, MICU1, RPL34P6, NECAB1, UNC5A, RP4-791K14.2, DIP2C, PARP1, RBBP4, KB-1247B1.1, AC002069.5, AP000354.2, DTX2, SLCO4C1,
ADD2, FASTKD3, DHX36, ERCC6L2, RP11-351I24.3, SPTLC2, HERC2P9, FOXG1, WDR36, RCC2P6, AMPH, PUM2, LEMD1, CBX5, PLEKHB2, SEC22C, TTC32, RP11-429P3.2, ITGB1BP1, API5, SNX27, RAMAC, AP000721.4, USP9YP14, PALB2,
FDPSP1, KBTBD6, MTCYBP7, EPB41L4A, RP3-468K18.5, ZNF620, FGF10, TRMU, KATNAL1, TRIP4, FNDC11, LMAN2L, SF3B1, VTA1, TAGLN3, RP11-454P7.3, ZNF252P, ZNF81, SELENOV, MRFAP1, DYNC1I2, RP11-29O13.1, ZNF10, SEPTIN3
